Disease: distal myopathy 4
Species: Danio rerio
Database: Alliance of Genome Resources disease annotations
Description: A distal myopathy that has material basis in heterozygous mutation in FLNC on 7q32.
Identifier: DOID:0111190
Synonyms: distal ABD-filaminopathy; distal muscular dystrophy 4; distal myopathy with posterior leg and anterior hand involvement; MPD4; WILLIAMS DISTAL MYOPATHY
Parent terms: is a distal myopathy
Evidence codes: IEA electronic annotation

Associated genes (4):
- flna (filamin A, alpha (actin binding protein 280)): implicated via orthology, IEA based on cher (Dme)
- flnba (filamin B a): implicated via orthology, IEA based on cher (Dme)
- flnca (filamin C, gamma a (actin binding protein 280)): implicated via orthology, IEA based on FLNC (Hsa)
- flncb (filamin C, gamma b (actin binding protein 280)): implicated via orthology, IEA based on FLNC (Hsa), cher (Dme)
